# antigens

Organism: Homo sapiens
Source: Harmonizome dataset GeneRIF Biological Term Annotations
Set type: biological term
Association: gene-biological term associations from literature-supported statements describing functions of genes
Measurement: association by literature curation

Genes (283):
A2ML1, ABL1, ABO, ADRB1, AGR2, AIRE, AKAP3, AKR1B1, ALB, ALCAM, ANKRD30A, ANO1, ANPEP, ANXA2, APOA1, APP, AXL, BCAM, BCL2A1, BCR, BCRP1, BIRC5, BRD3, BSG, C1GALT1C1,
C2, C5AR1, CCL2, CCR5, CD151, CD164, CD19, CD1A, CD1B, CD1C, CD1D, CD1E, CD2, CD209, CD22, CD24, CD27, CD28, CD33, CD34, CD36, CD4, CD44, CD47, CD55,
CD59, CD6, CD63, CD74, CD80, CD83, CD86, CD96, CEACAM1, CEACAM6, CLEC12A, CLEC7A, CLEC9A, CNBP, CR1, CRP, CSF2, CTAG1B, CTAGE1, CTLA4, CTSS, CXCL10, CXCL8, CXCR4, CYBB,
DDX3Y, DEAF1, DNMT1, DPP4, DUSP12, EBAG9, EGFR, EGR1, EIF2S1, ELANE, ELAVL4, ENO1, ERAP1, ERCC1, ERMAP, FABP5, FAS, FCAR, FCER2, FCGR3A, FCGRT, FLT1, FUT1, FUT2, FUT3,
FUT4, FUT5, GAB3, GATA3, GCNT2, GLDN, GP2, GYPA, GYPB, GYPC, HFE, HLA-A, HLA-B, HLA-C, HLA-DOA, HLA-DOB, HLA-DPB1, HLA-DQA1, HLA-DQB1, HLA-DRA, HLA-DRB1, HLA-DRB3, HLA-DRB4, HLA-E, HLA-F,
HLA-G, HMGB1, HMMR, HNRNPDL, HSP90B1, ICAM1, IDO1, IFNA1, IFNB1, IFNG, IGF1, IGF2BP3, IGL, IL10, IL12A, IL12B, IL17A, IL18, IL1B, IL2RA, IL3RA, IL4, IL6, IL7, INHBA,
INS, ITGB1, ITGB3, KDM5B, KDR, KEL, KIT, KLK3, KRAS, KRT1, KRT18, LAMP1, LAMP2, LAPTM5, LILRB2, LOC100289290, LRP1, LY6K, MAGEA11, MAGEA12, MAGEA3, MAGEA4, MAGEA6, MAGEA9, MAGEB1,
MAGEB2, MAGEC1, MAGEC2, MAN2C1, MAP2, MAPK1, MAPK8, MARVELD2, MGC16025, MICA, MIR146A, MIR155, MIRLET7I, MITF, MLANA, MME, MMP1, MMP2, MMP9, MS4A1, MSH2, MUC1, MUC3A, MYC, MYD88,
NCAM1, NEWENTRY, NFASC, NFKB1, NT5E, OSM, PA2G4, PAX5, PDCD1, PDIA2, PF4, PLA2R1, PLAC1, PLAT, PMEL, PMPCB, PMS1, PNPT1, PODXL, PPARG, PRKCA, PRKCQ, PRKDC, PRM2, PROM1,
PRTN3, PSAP, PSIP1, PTPRC, PUM3, RAB38, RCHY1, RELA, RHCE, RHD, RIGI, RLBP1, RPL10A, RPS2, SAG, SELL, SEPSECS, SERPINB4, SERPINE1, SIGLEC1, SLC14A1, SOD2, SPA17, SPANXC, SRC,
SSB, SSX2, ST8SIA5, STAT1, STAT2, TBCE, TBX21, TG, TGFB1, THY1, TLR2, TLR3, TLR4, TLR5, TLR9, TNF, TNFRSF17, TNFRSF1A, TNFRSF4, TNFRSF8, TNFRSF9, TNFSF11, TP53, TPO, TRB,
TRIM21, TTK, VCX, VCY, VEGFA, WNT1, WT1, YBX1
